# tRNA(Phe) (7-(3-amino-3-carboxypropyl)wyosine37-C2)-hydroxylase activity

Organism: Danio rerio
Source: Gene Ontology annotations
Aspect: molecular function
Evidence codes: IBA biological aspect of ancestor; IEA electronic annotation; ISS sequence or structural similarity

Catalysis of the reaction: 2-oxoglutarate + O2 + 7-[(3S)-(3-amino-3-carboxypropyl)]-wyosine37 in tRNAPhe = succinate + carbon dioxide + 7-(2-hydroxy-3-amino-3-carboxypropyl)-wyosine37 in tRNAPhe.

Genes annotated directly (1):
- tyw5 (tRNA-yW synthesizing protein 5): enables, IEA; ISS; IBA

Identifier: GO:0102524
Synonyms: tRNAPhe (7-(3-amino-3-carboxypropyl)wyosine37-C2)-hydroxylase activity
Parent terms: is a 2-oxoglutarate-dependent dioxygenase activity; is a catalytic activity, acting on a tRNA
